Structure: basal ganglia (part 5 of 5)
Species: Mus musculus
Database: Alliance of Genome Resources curated wild-type expression
Identifier: EMAPA:32673
Parent terms: part of telencephalon
Child terms with annotated genes: amygdala (2333); pallidum (984); claustrum (28)
Aspect: anatomical structure

Genes expressed here, continued:
- Atg3: (TS28, RNA in situ) PMID:16602821
- Spata2: (TS28, RNA in situ) PMID:16602821
- Yars2 (tyrosyl-tRNA synthetase 2 (mitochondrial)): (TS22, RNA in situ) PMID:14681479
- Csgalnact1: (TS22, RNA in situ) PMID:14681479
- Frrs1l (ferric-chelate reductase 1 like): (TS28, knock-in reporter) PMID:27236917
- Map2k6: (TS22, RNA in situ) PMID:14681479
- Zic1: (TS28, RNA in situ) PMID:16602821
- Fgf1: (TS28, RNA in situ) PMID:16602821
- Prrx1: (TS22, RNA in situ) PMID:14681479
- Ooep: (TS22, RNA in situ) PMID:14681479
- Lrig1: (TS22, RNA in situ) PMID:14681479
- Clybl: (TS22, RNA in situ) PMID:14681479
- Ccnc: (TS28, RNA in situ) PMID:16602821
- Alg2: (TS22, RNA in situ) PMID:14681479
- Ptprm: (TS22, RNA in situ) PMID:14681479
- Sfrp2: (TS22, RNA in situ) PMID:14681479
- Ebag9: (TS28, RNA in situ) PMID:16602821
- Aurkaip1: (TS22, RNA in situ) PMID:14681479
- Gsta13: (TS22, RNA in situ) PMID:14681479
- Phactr4 (phosphatase and actin regulator 4): (TS24, RNA in situ) PMID:22766235; (TS28, RNA in situ) PMID:16602821
- Gpr183: (TS28, RNA in situ) PMID:16602821
- Hmgn1: (TS22, RNA in situ) PMID:14681479
- Syn2: (TS28, RNA in situ) PMID:16602821
- Csn3: (TS28, RNA in situ) PMID:16602821
- Rpp14: (TS22, RNA in situ) PMID:14681479
- Ubn2: (TS28, RNA in situ) PMID:16602821
- Tk1: (TS22, RNA in situ) PMID:14681479
- Nlgn3: (TS28, RNA in situ) PMID:16602821
- Galnt14: (TS22, RNA in situ) PMID:14681479
- Cbfb: (TS22, RNA in situ) PMID:14681479
- Cdk2 (cyclin dependent kinase 2): (TS22, RNA in situ) PMID:14681479
- Myo5a: (TS28, RNA in situ) PMID:16602821
- Syt2 (synaptotagmin II): (TS22, RNA in situ) PMID:14681479
- Ncor1: (TS22, RNA in situ) PMID:14681479; (TS28, RNA in situ) PMID:16602821
- Cmpk1: (TS22, RNA in situ) PMID:14681479
- Ddx17: (TS28, RNA in situ) PMID:16602821
- Slc6a8: (TS22, RNA in situ) PMID:14681479
- Sptlc2: (TS22, RNA in situ) PMID:14681479
- Hsd3b6: (TS22, RNA in situ) PMID:14681479
- Alk (anaplastic lymphoma kinase): (TS28, RNA in situ) PMID:16602821
- Cnih1: (TS22, RNA in situ) PMID:14681479
- Slc32a1: (TS28, RNA in situ) PMID:16602821; (TS22, RNA in situ) PMID:14681479
- Cdh9: (TS22, RNA in situ) PMID:14681479
- Gch1: (TS22, RNA in situ) PMID:14681479
- Fuca1: (TS22, RNA in situ) PMID:14681479
- Htr2b: (TS28, RNA in situ) PMID:16602821
- Pik3c2b: (TS22, RNA in situ) PMID:14681479
- Boc: (TS28, RNA in situ) PMID:16602821
- Nsg1: (TS28, RNA in situ) PMID:16602821
- Jmjd6: (TS28, RNA in situ) PMID:16602821
- Cxcl12: (TS22, RNA in situ) PMID:14681479; (TS28, RNA in situ) PMID:16602821
- Urod: (TS22, RNA in situ) PMID:14681479
- Fam171b: (TS28, RNA in situ) PMID:16602821
- Ocln: (TS22, RNA in situ) PMID:14681479
- Metrnl: (TS28, RNA in situ) PMID:16602821
- Got1: (TS22, RNA in situ) PMID:14681479
- Cops2: (TS22, RNA in situ) PMID:14681479
- Mtcl3: (TS22, RNA in situ) PMID:14681479
- Tymp (thymidine phosphorylase): (TS28, RNA in situ) PMID:16602821
- Psat1 (phosphoserine aminotransferase 1): (TS22, RNA in situ) PMID:14681479
- Arl6ip1 (ADP-ribosylation factor-like 6 interacting protein 1): (TS28, RNA in situ) PMID:16602821
- Cerk: (TS22, RNA in situ) PMID:14681479
- Pde4d (phosphodiesterase 4D, cAMP specific): (TS22, RNA in situ) PMID:14681479
- Krt19: (TS28, RNA in situ) PMID:16602821
- Dlx1: (TS26, RNA in situ) PMID:30635555; (TS22, RNA in situ) PMID:14681479; 1 more
- Naa50: (TS22, RNA in situ) PMID:14681479
- Serpinf1: (TS22, RNA in situ) PMID:14681479; (TS28, RNA in situ) PMID:16602821
- P4ha3: (TS22, RNA in situ) PMID:14681479
- Hnrnpd: (TS28, RNA in situ) PMID:16602821
- Tctn2: (TS28, RNA in situ) PMID:16602821
- Aplnr (apelin receptor): (TS28, RNA in situ) PMID:16602821
- Gls: (TS22, RNA in situ) PMID:14681479
- Nup50: (TS28, RNA in situ) PMID:16602821
- Capg: (TS28, RNA in situ) PMID:16602821
- Dld: (TS22, RNA in situ) PMID:14681479
- Parp9: (TS28, RNA in situ) PMID:16602821
- Med15: (TS28, RT-PCR) PMID:14614146
- Marcksl1: (TS22, RNA in situ) PMID:14681479; (TS28, RNA in situ) PMID:16602821
- Grin1: (TS28, RNA in situ) PMID:16602821; (TS22, RNA in situ) PMID:14681479
- Nek6: (TS22, RNA in situ) PMID:14681479
- Atp6v1a (ATPase, H+ transporting, lysosomal V1 subunit A): (TS22, RNA in situ) PMID:14681479
- Dppa1: (TS28, RNA in situ) PMID:16602821
- Gapdh: (TS22, RNA in situ) PMID:14681479
- Pcsk1n: (TS22, RNA in situ) PMID:14681479
- Cxcl15: (TS28, RNA in situ) PMID:16602821
- Pde3a: (TS22, RNA in situ) PMID:14681479
- Ccnt1: (TS28, RNA in situ) PMID:16602821
- Dars2: (TS22, RNA in situ) PMID:14681479
- Pla2g15: (TS22, RNA in situ) PMID:14681479
- Nsd2: (TS22, RNA in situ) PMID:14681479
- Elavl2: (TS28, RNA in situ) PMID:16602821
- B4galt3: (TS22, RNA in situ) PMID:14681479
- Elk3 (ETS transcription factor ELK3): (TS22, RNA in situ) PMID:14681479
- Tm4sf20: (TS28, RNA in situ) PMID:16602821
- Axl: (TS28, RNA in situ) PMID:16602821
- Cox5b-ps: (TS22, RNA in situ) PMID:14681479
- Itsn2: (TS28, RNA in situ) PMID:16602821
- Pde2a: (TS22, RNA in situ) PMID:14681479
- Pla2g4e: (TS22, RNA in situ) PMID:14681479
- Cemip: (TS28, RNA in situ) PMID:16602821
- Aldh7a1: (TS22, RNA in situ) PMID:14681479; (TS28, RNA in situ) PMID:16602821
- Krit1: (TS28, RNA in situ) PMID:16602821
- Rhoj: (TS28, RNA in situ) PMID:16602821
- Bcl11a: (TS22, RNA in situ) PMID:15465497; (TS26, RNA in situ) PMID:15465497
- Thoc2l: (TS28, RNA in situ) PMID:16602821
- Dmtn: (TS28, RNA in situ) PMID:16602821
- Fem1c: (TS28, RNA in situ) PMID:16602821
- Prkcd: (TS28, RNA in situ) PMID:16602821
- Ctsd: (TS28, RNA in situ) PMID:16602821
- Prodh2: (TS22, RNA in situ) PMID:14681479
- Cntfr: (TS28, RNA in situ) PMID:16602821
- D16Ertd472e: (TS22, RNA in situ) PMID:14681479
- Cd86: (TS28, RNA in situ) PMID:16602821
- Amd2: (TS22, RNA in situ) PMID:14681479
- Aldh3a2: (TS22, RNA in situ) PMID:14681479
- Abr: (TS28, RNA in situ) PMID:16602821
- Sstr1: (TS28, RNA in situ) PMID:16602821
- Gpd2: (TS22, RNA in situ) PMID:14681479
- Mir9-2hg: (TS22, RNA in situ) PMID:14681479
- Ehhadh: (TS22, RNA in situ) PMID:14681479; (TS28, RNA in situ) PMID:16602821
- Ccn3: (TS28, RNA in situ) PMID:16602821
- Hacl1: (TS28, RNA in situ) PMID:16602821
- Atp6ap1: (TS22, RNA in situ) PMID:14681479
- Calm1: (TS28, RNA in situ) PMID:16602821; (TS22, RNA in situ) PMID:14681479
- Stradb: (TS28, RNA in situ) PMID:16602821
- Zbtb18: (TS28, RNA in situ) PMID:16602821; (TS24, RNA in situ) PMID:17447250; 1 more
- Zbtb16: (TS22, RNA in situ) PMID:14681479
- Cdo1: (TS22, RNA in situ) PMID:14681479
- Acly: (TS22, RNA in situ) PMID:14681479
- Flrt2: (TS28, RNA in situ) PMID:16602821
- Pde4a: (TS22, RNA in situ) PMID:14681479
- Blk: (TS28, RNA in situ) PMID:16602821
- Cnot2: (TS28, western) PMID:21741365
- Vars1: (TS22, RNA in situ) PMID:14681479
- Csnk1e: (TS28, RNA in situ) PMID:16602821
- Hmox2: (TS22, RNA in situ) PMID:14681479
- Ptprd: (TS22, RNA in situ) PMID:14681479
- Mylip: (TS22, RNA in situ) PMID:14681479
- Cer1: (TS22, RNA in situ) PMID:14681479
- Hbb-bs: (TS28, RNA in situ) PMID:16602821
- Lmo2: (TS22, RNA in situ) PMID:14681479
- Cyp4f13: (TS22, RNA in situ) PMID:14681479
- Esd: (TS22, RNA in situ) PMID:14681479
- Sema3b: (TS28, RNA in situ) PMID:16602821
- Sostdc1: (TS28, RNA in situ) PMID:16602821
- Cd38: (TS22, RNA in situ) PMID:14681479
- Ankrd54 (ankyrin repeat domain 54): (TS28, RNA in situ) PMID:16602821
- Cacng7 (calcium channel, voltage-dependent, gamma subunit 7): (TS28, RNA in situ) PMID:16602821
- Pla2g7: (TS22, RNA in situ) PMID:14681479
- Adrb2: (TS28, RNA in situ) PMID:16602821
- Hgsnat: (TS28, RNA in situ) PMID:16602821
- Pcdh9: (TS22, RNA in situ) PMID:14681479
- Numb: (TS28, RNA in situ) PMID:16602821
- Ccnd3: (TS28, RNA in situ) PMID:16602821
- Tek (TEK receptor tyrosine kinase): (TS28, RNA in situ) PMID:16602821
- Tbk1: (TS22, RNA in situ) PMID:14681479
- Ptgds (prostaglandin D2 synthase (brain)): (TS22, RNA in situ) PMID:14681479
- Nisch: (TS28, RNA in situ) PMID:16602821
- Krtap3-3: (TS28, RNA in situ) PMID:16602821
- Dab1: (TS22, RNA in situ) PMID:14681479; (TS28, RNA in situ) PMID:16602821
- Zmynd15: (TS28, RNA in situ) PMID:16602821
- Vdac1: (TS28, RNA in situ) PMID:16602821
- Cbln3: (TS28, RNA in situ) PMID:16602821
- Ifit2: (TS22, RNA in situ) PMID:14681479
- Cd5l: (TS28, RNA in situ) PMID:16602821
- Ulk2: (TS22, RNA in situ) PMID:14681479
- Rrm1: (TS22, RNA in situ) PMID:14681479
- Bicral (BRD4 interacting chromatin remodeling complex associated protein like): (TS22, RNA in situ) PMID:14681479
- Sirpa: (TS28, RNA in situ) PMID:16602821
- Polr2b: (TS22, RNA in situ) PMID:14681479
- Pde3b: (TS22, RNA in situ) PMID:14681479
- Snx5: (TS28, RNA in situ) PMID:16602821
- Pde9a: (TS22, RNA in situ) PMID:14681479
- Psph: (TS22, RNA in situ) PMID:14681479
- Pcx: (TS22, RNA in situ) PMID:14681479
- Ube2g2: (TS22, RNA in situ) PMID:14681479
- Mgat5 (mannoside acetylglucosaminyltransferase 5): (TS22, RNA in situ) PMID:14681479
- Elovl5: (TS22, RNA in situ) PMID:14681479
- Gucy1a1: (TS22, RNA in situ) PMID:14681479
- Atp5f1b: (TS28, RNA in situ) PMID:16602821
- Wnk2: (TS23, RNA in situ) PMID:21733846; (TS22, RNA in situ) PMID:21733846
- Acss2 (acyl-CoA synthetase short-chain family member 2): (TS22, RNA in situ) PMID:14681479
- Septin5: (TS28, immunohistochemistry) PMID:14614146; (TS22, RNA in situ) PMID:14681479; 1 more
- Sncg: (TS28, RNA in situ) PMID:16602821
- Acvrl1: (TS28, RNA in situ) PMID:16602821
- Akr1b1: (TS22, RNA in situ) PMID:14681479
- Mgst3: (TS22, RNA in situ) PMID:14681479
- Rnf149 (ring finger protein 149): (TS22, RNA in situ) PMID:14681479
- Ywhae: (TS22, RNA in situ) PMID:14681479
- Scpep1: (TS28, RNA in situ) PMID:16602821
- Nudt5 (nudix hydrolase 5): (TS22, RNA in situ) PMID:14681479
- Aifm2: (TS28, RNA in situ) PMID:16602821
- Sem1: (TS22, RNA in situ) PMID:14681479
- Slit2: (TS22, RNA in situ) PMID:14681479
- Bmp6: (TS28, RNA in situ) PMID:16602821
- Adhfe1: (TS22, RNA in situ) PMID:14681479
- Cdr2: (TS28, RNA in situ) PMID:16602821
- Cacna1g: (TS28, RNA in situ) PMID:16602821
- Mtor: (TS28, RNA in situ) PMID:16602821
- Chrna6: (TS28, RNA in situ) PMID:16602821
- Xpo4: (TS28, RNA in situ) PMID:16602821
- Taldo1: (TS22, RNA in situ) PMID:14681479
- Gdnf: (TS28, RNA in situ) PMID:16602821
- Dtd1: (TS22, RNA in situ) PMID:14681479
- Pdyn: (TS28, RNA in situ) PMID:16602821
- Psmb1: (TS28, RNA in situ) PMID:16602821
- Calb1: (TS22, RNA in situ) PMID:14681479
- Tlr2 (toll-like receptor 2): (TS28, RNA in situ) PMID:16602821
- Zfp704: (TS28, RNA in situ) PMID:16602821
- Ywhag: (TS22, RNA in situ) PMID:14681479; (TS28, RNA in situ) PMID:16602821
- Nrp2: (TS28, RNA in situ) PMID:16602821
- Lamc3: (TS28, RNA in situ) PMID:16602821
- Epha7 (Eph receptor A7): (TS22, RNA in situ) PMID:14681479; (TS28, RNA in situ) PMID:16602821
- Psen2 (presenilin 2): (TS28, RNA in situ) PMID:16602821
- Acaa2: (TS22, RNA in situ) PMID:14681479
- Phb2: (TS22, RNA in situ) PMID:14681479
- Dck: (TS22, RNA in situ) PMID:14681479
- Mcm5: (TS22, RNA in situ) PMID:14681479
- Ppm1n: (TS28, RNA in situ) PMID:16602821
- Plk2: (TS22, RNA in situ) PMID:14681479
- Adsl: (TS28, RNA in situ) PMID:16602821; (TS22, RNA in situ) PMID:14681479
- Sv2c: (TS22, RNA in situ) PMID:14681479
- Apoe (apolipoprotein E): (TS28, RNA in situ) PMID:16602821
- Coxfa4 (cytochrome c oxidase associated subunit FA4): (TS22, RNA in situ) PMID:14681479
- Esr1: (TS22, RNA in situ) PMID:14681479
- Rnd3: (TS28, RNA in situ) PMID:16602821
- Adk: (TS22, RNA in situ) PMID:14681479
- Caln1 (calneuron 1): (TS28, RNA in situ) PMID:16602821
- Rai1: (TS28, RNA in situ) PMID:16602821
- Prkacb: (TS22, RNA in situ) PMID:14681479
- Sox17: (TS28, RNA in situ) PMID:16602821
- En2: (TS28, RNA in situ) PMID:16602821
- Ca2 (carbonic anhydrase 2): (TS22, RNA in situ) PMID:14681479
- Rfx7: (TS22, RNA in situ) PMID:14681479
- Pttg1: (TS28, RNA in situ) PMID:16602821
- Mboat7: (TS22, RNA in situ) PMID:14681479
- Vipr2: (TS22, RNA in situ) PMID:14681479
- Bcl11b: (TS28, RNA in situ) PMID:16602821; (TS22, RNA in situ) PMID:15465497; 2 more
- Foxk1: (TS28, RNA in situ) PMID:16602821
- Bbc3: (TS28, RNA in situ) PMID:16602821
- Fth1: (TS22, RNA in situ) PMID:14681479; (TS28, RNA in situ) PMID:16602821
- Epcip: (TS22, RNA in situ) PMID:14681479
- Crhr2: (TS28, RNA in situ) PMID:16602821
- Dhfr: (TS22, RNA in situ) PMID:14681479
- Phc1: (TS22, RNA in situ) PMID:14681479
- Cdh20: (TS28, RNA in situ) PMID:16602821; (TS22, RNA in situ) PMID:14681479
- Itpa: (TS22, RNA in situ) PMID:14681479
- Aldh18a1: (TS22, RNA in situ) PMID:14681479
- Papola: (TS22, RNA in situ) PMID:14681479
- Slc31a1: (TS22, RNA in situ) PMID:14681479
- Plxnc1: (TS28, RNA in situ) PMID:16602821; (TS22, RNA in situ) PMID:14681479
- Chrna7: (TS28, RNA in situ) PMID:16602821
- Abhd5: (TS28, RNA in situ) PMID:16602821
- Chd2: (TS22, RNA in situ) PMID:14681479
- Fer: (TS28, RNA in situ) PMID:16602821
- Dut: (TS28, RNA in situ) PMID:16602821
- Pold1: (TS22, RNA in situ) PMID:14681479
- Tmem131l: (TS22, RNA in situ) PMID:14681479
- L1cam: (TS22, RNA in situ) PMID:14681479
- Guca1a: (TS28, RNA in situ) PMID:16602821
- Npr3: (TS28, RNA in situ) PMID:16602821
- Hace1: (TS28, RNA in situ) PMID:16602821
- Vsx2: (TS28, RNA in situ) PMID:16602821
- Sstr4: (TS28, RNA in situ) PMID:16602821
- Mc3r: (TS28, RNA in situ) PMID:16602821
- Cry2: (TS22, RNA in situ) PMID:14681479
- Col20a1: (TS28, RNA in situ) PMID:16602821
- Tcf7l2: (TS22, RNA in situ) PMID:14681479
- Ezr: (TS22, RNA in situ) PMID:14681479
- Hgd: (TS22, RNA in situ) PMID:14681479
- Asb4: (TS22, RNA in situ) PMID:14681479
- Dlk1: (TS22, RNA in situ) PMID:14681479
- Mif: (TS22, RNA in situ) PMID:14681479; (TS28, RNA in situ) PMID:16602821
- Erg: (TS22, RNA in situ) PMID:14681479
- Th: (TS22, RNA in situ) PMID:14681479; (TS28, RNA in situ) PMID:16602821
- Enpp2: (TS28, RNA in situ) PMID:16602821; (TS22, RNA in situ) PMID:14681479
- Nmnat2: (TS22, RNA in situ) PMID:14681479
- Abracl: (TS22, RNA in situ) PMID:14681479
- Nkain4: (TS22, RNA in situ) PMID:14681479; (TS28, RNA in situ) PMID:16602821
- Nsmf: (TS28, RNA in situ) PMID:16602821
- Pgam2 (phosphoglycerate mutase 2): (TS22, RNA in situ) PMID:14681479
- Gnai2: (TS22, RNA in situ) PMID:14681479
- Frat2 (frequently rearranged in advanced T cell lymphomas 2): (TS22, RNA in situ) PMID:14681479
- Grin2b: (TS28, RNA in situ) PMID:16602821
- Limd2: (TS28, RNA in situ) PMID:16602821
- Sez6: (TS28, RNA in situ) PMID:16602821
- Eef1e1 (eukaryotic translation elongation factor 1 epsilon 1): (TS28, RNA in situ) PMID:16602821
- Tmpo: (TS22, RNA in situ) PMID:14681479
- Gstm1: (TS22, RNA in situ) PMID:14681479
- Aldh6a1 (aldehyde dehydrogenase family 6, subfamily A1): (TS28, RNA in situ) PMID:16602821
- Cdh8: (TS22, RNA in situ) PMID:14681479; (TS28, RNA in situ) PMID:16602821
- Cox5a: (TS22, RNA in situ) PMID:14681479
- Prrx2: (TS22, RNA in situ) PMID:14681479
- Ddx3x: (TS22, RNA in situ) PMID:14681479
- Rsrp1: (TS28, RNA in situ) PMID:16602821
- Ap3d1: (TS28, RNA in situ) PMID:16602821
- Doc2g: (TS28, RNA in situ) PMID:16602821
- Eif3h: (TS28, RNA in situ) PMID:16602821
- Spast: (TS22, RNA in situ) PMID:14681479
- Ern2: (TS28, RNA in situ) PMID:16602821
- Dmbx1: (TS28, RNA in situ) PMID:16602821
- Cysltr1: (TS28, RNA in situ) PMID:16602821
- Fdps: (TS22, RNA in situ) PMID:14681479
- Svop: (TS22, RNA in situ) PMID:14681479
- Aldh4a1: (TS22, RNA in situ) PMID:14681479
- Patz1: (TS22, RNA in situ) PMID:14681479
- Tbx3: (TS28, RNA in situ) PMID:16602821
- Negr1: (TS22, RNA in situ) PMID:14681479
- Chst1: (TS22, RNA in situ) PMID:14681479
- Agps: (TS22, RNA in situ) PMID:14681479
- Kiz: (TS28, RNA in situ) PMID:16602821
- Uqcrh: (TS22, RNA in situ) PMID:14681479
- Grk2: (TS28, RNA in situ) PMID:16602821
- Ugdh: (TS22, RNA in situ) PMID:14681479
- Syt11 (synaptotagmin XI): (TS22, RNA in situ) PMID:14681479
- Apoc2 (apolipoprotein C2): (TS28, RNA in situ) PMID:16602821
- mt-Atp6: (TS22, RNA in situ) PMID:14681479
- Fgfr1: (TS22, RNA in situ) PMID:14681479; (TS28, RNA in situ) PMID:16602821
- Bbs7: (TS28, RNA in situ) PMID:16602821
- Dbt: (TS22, RNA in situ) PMID:14681479
- Dlx2: (TS22, RNA in situ) PMID:14681479
- Suclg1: (TS22, RNA in situ) PMID:14681479
- Rev3l: (TS22, RNA in situ) PMID:14681479
- Crebzf (CREB/ATF bZIP transcription factor): (TS22, RNA in situ) PMID:14681479; (TS28, RNA in situ) PMID:16602821
- Ak4: (TS28, RNA in situ) PMID:16602821; (TS22, RNA in situ) PMID:14681479
- Elf4: (TS22, RNA in situ) PMID:14681479
- Anpep (alanyl aminopeptidase, membrane): (TS22, RNA in situ) PMID:14681479
- Pde5a: (TS22, RNA in situ) PMID:14681479
- Slc16a1: (TS22, RNA in situ) PMID:14681479
- Plod1: (TS22, RNA in situ) PMID:14681479
- Sufu: (TS28, RNA in situ) PMID:16602821
- Stx3: (TS28, RNA in situ) PMID:16602821
- Fam234b: (TS28, RNA in situ) PMID:16602821
- Lss: (TS22, RNA in situ) PMID:14681479
- Pnp: (TS22, RNA in situ) PMID:14681479
- Ccl5: (TS28, RNA in situ) PMID:16602821
- Gtf2e1 (general transcription factor II E, polypeptide 1 (alpha subunit)): (TS22, RNA in situ) PMID:14681479
- Ftcd: (TS22, RNA in situ) PMID:14681479
- Notch2: (TS28, RNA in situ) PMID:16602821
- Actr10 (ARP10 actin-related protein 10): (TS22, RNA in situ) PMID:14681479
- Omp: (TS28, RNA in situ) PMID:16602821
- Ndufa13: (TS28, RNA in situ) PMID:16602821; (TS22, RNA in situ) PMID:14681479
- Psen1: (TS28, RNA in situ) PMID:16602821
- Ccr5: (TS28, RNA in situ) PMID:16602821
- Uso1: (TS28, RNA in situ) PMID:16602821
- Ank1: (TS28, RNA in situ) PMID:16602821
- Ncf1: (TS22, RNA in situ) PMID:14681479
- Zdhhc8: (TS28, RT-PCR) PMID:14614146
- Gsk3a: (TS28, RNA in situ) PMID:16602821
- Hipk2: (TS22, RNA in situ) PMID:14681479
- Cdk17: (TS28, RNA in situ) PMID:16602821
- St3gal1: (TS22, RNA in situ) PMID:14681479
- Fzd8: (TS22, RNA in situ) PMID:14681479
- Macf1: (TS28, RNA in situ) PMID:16602821
- Pgrmc1: (TS22, RNA in situ) PMID:14681479
- Tpi1: (TS22, RNA in situ) PMID:14681479
- Scrn1: (TS28, RNA in situ) PMID:16602821
- Tbx1: (TS28, RT-PCR) PMID:14614146
- Glycam1: (TS28, RNA in situ) PMID:16602821
- Slc7a4: (TS22, RNA in situ) PMID:14681479
- Zfp568: (TS28, RNA in situ) PMID:16602821
- Tnfsf10: (TS28, RNA in situ) PMID:16602821
- Ahcyl2: (TS22, RNA in situ) PMID:14681479
- Pola2: (TS22, RNA in situ) PMID:14681479
- Gabra1 (gamma-aminobutyric acid type A receptor subunit alpha 1): (TS28, RNA in situ) PMID:16602821
- Smo: (TS28, RNA in situ) PMID:16602821
- Ikzf1 (IKAROS family zinc finger 1): (TS22, RNA in situ) PMID:14681479
- Nfkb1: (TS22, RNA in situ) PMID:14681479
- Stil: (TS22, RNA in situ) PMID:14681479
- St6galnac4: (TS22, RNA in situ) PMID:14681479
- Atp5f1a (ATP synthase F1 subunit alpha): (TS22, RNA in situ) PMID:14681479
- Gad2: (TS22, RNA in situ) PMID:14681479; (TS26, RNA in situ) PMID:30635555
- Cdh18 (cadherin 18): (TS23, RNA in situ) PMID:21862448; (TS25, RNA in situ) PMID:21862448; 1 more
- Hs6st2 (heparan sulfate 6-O-sulfotransferase 2): (TS22, RNA in situ) PMID:14681479
- Hacd4: (TS28, RNA in situ) PMID:16602821
- Gpx1 (glutathione peroxidase 1): (TS22, RNA in situ) PMID:14681479
- Cdca7: (TS22, RNA in situ) PMID:14681479
- Kif5a: (TS28, RNA in situ) PMID:16602821; (TS22, RNA in situ) PMID:14681479
- Pura: (TS22, RNA in situ) PMID:14681479
- Taf1d: (TS22, RNA in situ) PMID:14681479
- Cbx5: (TS28, RNA in situ) PMID:16602821; (TS22, RNA in situ) PMID:14681479
- Fgf14: (TS22, RNA in situ) PMID:14681479
- Rad54b: (TS22, RNA in situ) PMID:14681479
- Slc45a3: (TS22, RNA in situ) PMID:14681479
- Aacs: (TS22, RNA in situ) PMID:14681479
- Cplx1 (complexin 1): (TS28, RNA in situ) PMID:16602821
- Mast2: (TS28, RNA in situ) PMID:16602821
- Mertk: (TS28, RNA in situ) PMID:16602821
- Pclo: (TS28, RNA in situ) PMID:16602821
- Nrcam: (TS22, RNA in situ) PMID:14681479
- Dtna: (TS28, RNA in situ) PMID:16602821
- Aspm: (TS28, RNA in situ) PMID:16602821
- Dusp16: (TS22, RNA in situ) PMID:14681479; (TS28, RNA in situ) PMID:16602821
- Etfb: (TS22, RNA in situ) PMID:14681479
- Lypd6: (TS28, RNA in situ) PMID:16602821
- Epb41l3: (TS28, RNA in situ) PMID:16602821
- Nckipsd (NCK interacting protein with SH3 domain): (TS28, RNA in situ) PMID:16602821
- Gad1 (glutamate decarboxylase 1): (TS22, RNA in situ) PMID:14681479
- Gpr158: (TS28, RNA in situ) PMID:16602821
- Mageh1: (TS22, RNA in situ) PMID:14681479
- Grid1: (TS28, RNA in situ) PMID:16602821
- Nkd1: (TS28, RNA in situ) PMID:16602821
- Nhlrc2: (TS28, RNA in situ) PMID:16602821
- Me2: (TS22, RNA in situ) PMID:14681479
- Ppp1r11: (TS28, RNA in situ) PMID:16602821
- Prkd3: (TS22, RNA in situ) PMID:14681479
- Hagh (hydroxyacyl glutathione hydrolase): (TS22, RNA in situ) PMID:14681479
- Ifi44: (TS28, RNA in situ) PMID:16602821
- C130057M05Rik: (TS28, RNA in situ) PMID:16602821
- Homer1: (TS28, RNA in situ) PMID:16602821; (TS22, RNA in situ) PMID:14681479
- Tusc3: (TS22, RNA in situ) PMID:14681479
- Numbl (numb-like): (TS28, RNA in situ) PMID:16602821
- St8sia2: (TS28, RNA in situ) PMID:16602821
- Camk4: (TS28, RNA in situ) PMID:16602821
- Six3: (TS26, RNA in situ) PMID:30635555; (TS22, RNA in situ) PMID:14681479; 1 more
- Cpe: (TS22, RNA in situ) PMID:14681479; (TS28, RNA in situ) PMID:16602821
- Ugt1a6a: (TS22, RNA in situ) PMID:14681479
- Lalba: (TS22, RNA in situ) PMID:14681479
- Grm3: (TS28, RNA in situ) PMID:16602821; (TS22, RNA in situ) PMID:14681479
- Nes: (TS28, RNA in situ) PMID:16602821
- Flt4: (TS28, RNA in situ) PMID:16602821
- Degs1: (TS22, RNA in situ) PMID:14681479
- Cckbr: (TS28, RNA in situ) PMID:16602821
- Dlg4: (TS28, RNA in situ) PMID:16602821
- Fam131a: (TS28, RNA in situ) PMID:16602821
- Nptx1: (TS28, RNA in situ) PMID:16602821
- Camk2b: (TS28, RNA in situ) PMID:16602821
- Noct: (TS28, RNA in situ) PMID:16602821
- Kcnip4: (TS28, RNA in situ) PMID:16602821
- D630045J12Rik: (TS28, RNA in situ) PMID:16602821
- Slc1a6: (TS28, RNA in situ) PMID:16602821
- Gp1bb: (TS28, RNA in situ) PMID:16602821
- Nova2: (TS28, RNA in situ) PMID:16602821
- Htr2a (5-hydroxytryptamine (serotonin) receptor 2A): (TS28, RNA in situ) PMID:16602821
- Diaph1: (TS27, RNA in situ) PMID:24781755; (TS25, RNA in situ) PMID:24781755; 1 more
- Ckm: (TS22, RNA in situ) PMID:14681479
- Tmeff1: (TS22, RNA in situ) PMID:14681479
- Dcx: (TS28, RNA in situ) PMID:16602821
- Abcb6: (TS28, RNA in situ) PMID:16602821
- Zer1: (TS28, RNA in situ) PMID:16602821
- Ube3a: (TS28, RNA in situ) PMID:16602821
- Cnot9: (TS28, western) PMID:21741365
- Fes: (TS28, RNA in situ) PMID:16602821
- Hs3st4: (TS22, RNA in situ) PMID:14681479
- Pdpk1 (3-phosphoinositide dependent protein kinase 1): (TS28, RNA in situ) PMID:16602821
- Dnm2: (TS28, RNA in situ) PMID:16602821
- Gak: (TS28, RNA in situ) PMID:16602821
- Ccn1: (TS22, RNA in situ) PMID:14681479
- Zfp385a: (TS28, RNA in situ) PMID:16602821
- Cyp26b1: (TS22, RNA in situ) PMID:14681479
- Map2: (TS28, RNA in situ) PMID:16602821
- Nras: (TS28, RNA in situ) PMID:16602821
- Ptprs: (TS28, RNA in situ) PMID:16602821
- Vps13a (vacuolar protein sorting 13A): (TS28, RNA in situ) PMID:16602821
- Bmyc (brain expressed myelocytomatosis oncogene): (TS28, RNA in situ) PMID:16602821
- Arf6: (TS28, RNA in situ) PMID:16602821
- Rara: (TS22, RNA in situ) PMID:14681479
- Entpd6: (TS22, RNA in situ) PMID:14681479
- Syngr3: (TS28, RNA in situ) PMID:16602821
- Rbck1: (TS28, RNA in situ) PMID:16602821
- Has3: (TS22, RNA in situ) PMID:14681479
- Hsd3b8: (TS22, RNA in situ) PMID:14681479
- Actg1 (actin, gamma, cytoplasmic 1): (TS28, RNA in situ) PMID:16602821
- Cdc45: (TS28, RNA in situ) PMID:16602821; (TS28, RT-PCR) PMID:14614146; 1 more
- Tars1: (TS22, RNA in situ) PMID:14681479
- Nrep: (TS28, RNA in situ) PMID:16602821
- Prr12: (TS28, RNA in situ) PMID:16602821
- Sall2: (TS28, RNA in situ) PMID:16602821
- Gng7: (TS28, RNA in situ) PMID:16602821
- Stk25: (TS22, RNA in situ) PMID:14681479
- Nr1d2: (TS22, RNA in situ) PMID:14681479
- Gsn: (TS28, RNA in situ) PMID:16602821
- Itm2b: (TS28, RNA in situ) PMID:16602821
- Arhgap44: (TS28, RNA in situ) PMID:16602821
- Dlx6: (TS28, RNA in situ) PMID:16602821; (TS22, RNA in situ) PMID:14681479
- Sbk1: (TS22, RNA in situ) PMID:14681479
- Ccl2: (TS28, RNA in situ) PMID:16602821
- Camta1: (TS28, RNA in situ) PMID:16602821
- Elk1: (TS22, RNA in situ) PMID:14681479
- Ephb3: (TS28, RNA in situ) PMID:16602821
- Dhcr24: (TS22, RNA in situ) PMID:14681479; (TS28, RNA in situ) PMID:16602821
- Pcdh17 (protocadherin 17): (TS22, RNA in situ) PMID:14681479
- Pax7: (TS22, RNA in situ) PMID:14681479
- Hnrnpab: (TS28, RNA in situ) PMID:16602821
- Cyp39a1: (TS22, RNA in situ) PMID:14681479
- Pts: (TS28, RNA in situ) PMID:16602821
- Rab18: (TS28, RNA in situ) PMID:16602821
- Polr2l: (TS22, RNA in situ) PMID:14681479
- Ugt1a6b: (TS22, RNA in situ) PMID:14681479
- Ensa: (TS28, RNA in situ) PMID:16602821
- Aprt: (TS22, RNA in situ) PMID:14681479
- Adra2a: (TS28, RNA in situ) PMID:16602821
- Syt1: (TS22, RNA in situ) PMID:14681479
- Ctnnb1: (TS22, RNA in situ) PMID:14681479
- Fasn: (TS22, RNA in situ) PMID:14681479
- Emx2: (TS28, RNA in situ) PMID:16602821
- Sirt1: (TS28, RNA in situ) PMID:16602821
- Ddost: (TS22, RNA in situ) PMID:14681479
- Cnr1: (TS22, RNA in situ) PMID:14681479; (TS28, RNA in situ) PMID:16602821
- Azi2: (TS28, RNA in situ) PMID:16602821
- Polr2a: (TS22, RNA in situ) PMID:14681479
- Msi2: (TS28, RNA in situ) PMID:16602821
- Ntrk1: (TS28, RNA in situ) PMID:16602821

Further genes annotated to more specific terms (230):
A830049F12Rik, Acvr2a, Adamts4, Adcyap1, Adgrb2, Adgre5, Adipor2, Ahi1, Alkal2, Arhgap26, Arnt, Arxes1, Atp1a1, Atp7b, Atrnl1, B3galt5, B3gat1, Bsg, Bst1, C1ql3, Cacna1c, Cacng4, Capn7, Cckar, Cdh12,
Cdh23, Cdkl5, Celsr2, Chmp2b, Chst3, Cited1, Clca3a1, Cntn5, Cntn6, Col25a1, Col3a1, Crhr1, Ctnnd2, Cul5, Cux2, Cxadr, Cygb, Dcn, Dmrtb1, Dscam, Elfn1, Emx1, Erbb4, Esr2, Esrra,
Esrrg, Fezf1, Flrt3, Fos, Fosl2, Foxo6, Foxp1, Fras1, Frem1, Fzd1, Gabra4, Gadd45a, Gadd45b, Gbx1, Glra3, Gpr12, Gpr139, Gpr151, Gpr155, Gpr19, Gpr26, Gpr3, Gpr50, Gprin1, Gprin2,
Grik3, Grk5, Grn, Gzmk, H13, Herc2, Hip1r, Hivep2, Hmgcs2, Hrk, Hsd3b1, Htr7, Insr, Jph3, Kcnip2, Kcnj14, Kcnq2, Kirrel3, Lats2, Ldb2, Lgr4, Lgr6, Lmbr1l, Lmo3, Lrrk2,
Lrrtm3, Lztr1, Mapkapk2, Marchf1, Matn4, Mef2a, Meg3, Mirlet7d, Mmp16, Mmp17, Mtmr2, Mtus2, Myg1, Naa20, Naa25, Ndp, Nefl, Nexmif, Ngb, Nhs, Nkx1-2, Npas1, Npas2, Npc1, Npy,
Npy1r, Nr3c2, Nrsn2, Nwd1, Olig2, Omg, Opalin, Oprd1, Oxct2a, Oxtr, Pbx3, Pcdh1, Pcdh11x, Pcdh7, Pcdhga12, Pdgfa, Pea15b-ps, Peg3, Pgr15l, Phactr2, Pikfyve, Pip4k2b, Pip4k2c, Pip5k1b, Plppr2,
Pls3, Plxna2, Plxna4, Ppargc1a, Ppm1f, Ppm1g, Prkar1a, Prkar2a, Prkcq, Prlr, Prmt8, Prss12, Prss28, Prss33, Psmd1, Ptpro, Racgap1, Rack1, Ranbp2, Rasgef1a, Rbfox1, Rgs4, Rgs5, Rrp15, Rspo1,
Rspo2, Rspo3, Rtl1, Rtn4rl1, Rtn4rl2, Rxfp3, Scd2, Scg5, Scgn, Sema4f, Sema6c, Sephs2, Serpinb6a, Serpine2, Set, Sfta3, Shank2, Shank3, Slc17a5, Slc17a6, Slc17a7, Slc1a2, Slc1a3, Slc29a4, Slc30a3,
Slc40a1, Slc6a11, Slc6a3, Slc7a8, Slc9a6, Slitrk1, Sobp, Sorcs1, Sorcs3, Stx12, Supv3l1, Tafa1, Tecpr1, Tlr7, Trio, Tshz2, Tspan5, Tub, Ubash3b, Unc5b, Usp8, Utrn, Vmn1r168, Vmn1r177, Vmn1r233,
Wasf1, Wfs1, Zcchc12, Zdhhc2, Zfp36l3
